Relations of Homo sapiens SRBD1 in MSigDB transcription factor motif sets, through Pathway Commons

SRBD1 has its expression controlled by ELK1.